Organism: Rattus norvegicus
Source: Gene Ontology annotations
Aspect: biological process
Evidence codes: IBA biological aspect of ancestor; IEA electronic annotation; ISO sequence orthology; ISS sequence or structural similarity

Genes annotated directly (5):
- Hcls1 (hematopoietic cell specific Lyn substrate 1): involved in, IEA; ISO
- Mir223 (microRNA 223): acts upstream of or within, ISO
- Tescl (tescalcin-like): involved in, IBA
- Runx1 (RUNX family transcription factor 1): involved in, ISS; ISO
- Hax1 (HCLS1 associated protein X-1): involved in, IEA; ISO

Genes annotated directly: involved in, ISO (4):
- Evi2b (ecotropic viral integration site 2B)
- Tesc (tescalcin)
- Gfi1b (growth factor independent 1B transcriptional repressor)
- Lef1 (lymphoid enhancer binding factor 1)

Further genes annotated to more specific terms (3):
- Ikzf1 (IKAROS family zinc finger 1)
- Il5 (interleukin 5)
- Trib1 (tribbles pseudokinase 1)

GO term: positive regulation of granulocyte differentiation
Any process that activates or increases the frequency, rate or extent of granulocyte differentiation.
Identifier: GO:0030854
Synonyms: up regulation of granulocyte differentiation; up-regulation of granulocyte differentiation; upregulation of granulocyte differentiation
Parent terms: is a positive regulation of myeloid leukocyte differentiation; is a regulation of granulocyte differentiation
Regulates: positively regulates granulocyte differentiation
Child terms with annotated genes: positive regulation of eosinophil differentiation (2); positive regulation of neutrophil differentiation (2)
